Life stage: 141 min post first-cleavage Ce
Species: Caenorhabditis elegans
Database: WormBase development annotations
Description: The time period encompassing the 141st minute post first cleavage at 20 Centigrade with respect to Sulston's lineage tree.
Identifier: WBls:0000252
Parent terms: is a occurrent; is a C. elegans life stage occurring during gastrulation; part of gastrulating embryo Ce

Genes expressed at this stage: WBPaper00040986 (70):
- alr-1 (Homeobox ARX homolog alr-1)
- aptf-4 (Transcription factor aptf-4)
- attf-2 (AT hook Transcription Factor family)
- B0310.2 (C2H2-type domain-containing protein;Putative zinc finger protein B0310.2)
- cdc-5L (Cell division cycle 5-like protein)
- ceh-21 (Homeobox protein ceh-21)
- ceh-27 (Homeobox domain-containing protein)
- ceh-32 (Homeobox protein ceh-32)
- ceh-36 (Homeobox protein ceh-36)
- ceh-43 (Homeobox domain-containing protein;Homeobox protein ceh-43)
- cnd-1 (Neurogenic differentiation factor 1)
- cwn-1 (Protein Wnt-1)
- die-1 (C2H2-type domain-containing protein)
- dve-1 (Homeobox protein dve-1)
- egl-27 (Egg-laying defective protein 27;GATA-type domain-containing protein)
- elt-7 (Transcription factor elt-7)
- end-3 (GATA-type domain-containing protein)
- eor-1 (C2H2-type domain-containing protein;Zinc finger protein)
- F16B12.6 (DUF7747 domain-containing protein)
- F21D5.9 (C2H2-type domain-containing protein)
- F38C2.7 (C3H1-type domain-containing protein)
- fkh-4 (Forkhead box protein fkh-4)
- glp-1 (glp-1/Notch intracellular domain)
- his-72 (Histone H3.3 type 2)
- hlh-1 (Myoblast determination protein 1 homolog)
- hlh-26 (Helix-loop-helix protein 26)
- hmg-1.2 (High mobility group protein 1.2)
- hmg-11 (HMG)
- hnd-1 (Hand transcription factor 1)
- hsp-3 (Heat shock 70 kDa protein C)
- isw-1 (Chromatin-remodeling complex ATPase chain isw-1)
- lin-1 (ETS domain-containing protein)
- lin-13 (Zinc finger protein lin-13)
- lin-39 (Homeobox protein lin-39)
- lir-2 (C2H2-type domain-containing protein)
- lsy-27 (Zinc finger protein lsy-27)
- med-2 (GATA-type domain-containing protein)
- mep-1 (MOG interacting and ectopic P-granules protein 1)
- mir-57 (ncRNA)
- mml-1 (BHLH domain-containing protein;Protein WBSCR14 homolog)
- moe-3 (CCCH-type zinc finger protein moe-3)
- myrf-2 (Myelin regulatory factor homolog 2, N-terminal)
- nfyb-1 (Nuclear transcription factor Y subunit nfyb-1)
- nhr-2 (Nuclear hormone receptor family member nhr-2)
- nhr-25 (Nuclear hormone receptor family member nhr-25)
- nhr-57 (Nuclear hormone receptor family member nhr-57)
- pal-1 (Homeobox protein pal-1)
- pbrm-1 (Bromo domain-containing protein;HMG box domain-containing protein)
- pes-1 (Forkhead box protein pes-1)
- pha-4 (Defective pharyngeal development protein 4)
- R144.3 (C2H2-type domain-containing protein)
- ref-1 (Regulator of fusion ref-1)
- sdc-2 (Sex determination and dosage compensation protein sdc-2)
- sdz-28 (BTB domain-containing protein)
- sdz-38 (C2H2-type domain-containing protein)
- sea-1 (T-box transcription factor 18)
- skr-8 (Skp1-related protein)
- sma-9 (Transcription factor sma-9)
- sup-37 (C2H2-type domain-containing protein)
- swsn-7 (ARID domain-containing protein;SWI/SNF chromatin remodeling complex subunit swsn-7)
- T22C8.3 (C2H2-type domain-containing protein)
- tbx-11 (Putative T-box protein 11)
- tbx-35 (T-box transcription factor tbx-35)
- tbx-37 (T-box protein 37)
- tbx-38 (T-box protein 38)
- tbx-8 (T-box transcription factor tbx-8)
- tlp-1 (Zinc finger protein tlp-1)
- tps-2 (Alpha,alpha-trehalose-phosphate synthase;Trehalose-6-phosphate phosphatase C-terminal domain-containing protein)
- unc-130 (Forkhead box protein unc-130)
- ZK185.1 (C2H2-type domain-containing protein;Coiled-coil domain-containing protein 52)
